Disease: hydronephrosis
Species: Rattus norvegicus
Database: Alliance of Genome Resources disease annotations
Description: An urinary system disease that is characterized by swelling of one or both kidneys due to incomplete voiding of urine.
Identifier: DOID:11111
Synonyms: hydronephroses
Parent terms: is a urinary tract obstruction; is a kidney disease
Child terms with annotated genes: congenital anomalies of the kidney and urinary tract 2 (4)
Evidence codes: IEA electronic annotation; IEP expression pattern

Associated genes (8):
- Agt (angiotensinogen): implicated via orthology, IEA based on AGT (Hsa)
- Havcr1 (hepatitis A virus cellular receptor 1): marker via orthology, IEA based on HAVCR1 (Hsa)
- Havcr1l1 (hepatitis A virus cellular receptor 1 like 1): marker via orthology, IEA based on HAVCR1 (Hsa)
- Havcr1l2 (hepatitis A virus cellular receptor 1 like 2): marker via orthology, IEA based on HAVCR1 (Hsa)
- Il1b (interleukin 1 beta): marker, IEP PMID:22150692
- Lcn2 (lipocalin 2): marker via orthology, IEA based on LCN2 (Hsa)
- Tbxas1 (thromboxane A synthase 1): marker, IEP PMID:9261862
- Timd2 (T-cell immunoglobulin and mucin domain containing 2): marker via orthology, IEA based on HAVCR1 (Hsa)

Further genes annotated to more specific terms (4):
Mmp9, Bmp4, Tbx18, Timp1
